# abnormal osteoblast cell number

Organism: Mus musculus (genes given as human orthologs)
Source: Harmonizome dataset MPO Gene-Phenotype Associations
Set type: phenotype
Association: gene-phenotype associations from phenotyping studies of knockout mice
Measurement: association by various assays depending on phenotype

deviation from the average number of the skeletogenic cells that secrete osteoid, are capable of producing mineralized (hydroxyapatite) matrix, are located adjacent to or within osteoid tissue, and arise from the transformation of a preosteoblast cell (Mammalian Phenotype Ontology, MP_0004987)

Genes (54):
ADIPOQ, AKR1A1, ATF4, BGN, BMAL1, CLCN7, CNN1, CRH, CTHRC1, EBF1, ESR1, ESR2, ESRRA, FBLIM1, FGFR1, FGFR2, FOS, FZD9, GATA1, GNPTAB, HIVEP3, HTR1B, IDUA, IGF2, IHH,
IL6ST, INPP4B, IRAK3, IRS1, ITGB1BP1, JAM2, KL, KLF10, LRP5, MIA3, MMP2, NFE2, NPR3, NPY4R, NXN, PER1, PPARG, PTH, PTHLH, RASSF2, RUNX2, SH3BP2, SIGLEC15, SLC30A5, SPARC,
TGFB1, TNF, TOB1, VDR

Link: http://www.informatics.jax.org/searches/Phat.cgi?id=MP:0004987
